Picea glauca: curated Gene Ontology annotations
Source: UniProt-GOA
Evidence codes: EXP inferred from experiment; IDA direct assay; IEP expression pattern; ISS sequence or structural similarity

1,8-cineole synthase activity (molecular function, GO:0102313)
- TPS-Cin (1,8-cineole synthase, chloroplastic): enables, IDA PMID:18854048; enables, EXP PMID:21385377

R-linalool synthase activity (molecular function, GO:0034008)
- TPS-Lin ((R)-linalool synthase, chloroplastic): enables, IDA PMID:21385377

alpha-humulene synthase activity (molecular function, GO:0080017)
- TPS-Hum (Alpha-humulene synthase): enables, IDA PMID:21385377

lyase activity (molecular function, GO:0016829)
- TPS-Hum: enables, IDA PMID:21385377
- TPS-Pin-1 ((-)-alpha-pinene synthase 1, chloroplastic): enables, IDA PMID:21385377
- TPS-Cin: enables, IDA PMID:21385377
- TPS-Pin-2 ((-)-alpha-pinene synthase 2, chloroplastic): enables, IDA PMID:21385377
- TPS-Lin: enables, IDA PMID:21385377
- 3CAR (Carene synthase, chloroplastic): enables, ISS

pinene synthase activity (molecular function, GO:0050550)
- TPS-Pin-1: enables, IDA PMID:21385377
- TPS-Pin-2: enables, IDA PMID:21385377

terpene synthase activity (molecular function, GO:0010333)
- 3CAR: enables, ISS

alpha-pinene biosynthetic process (biological process, GO:0046248)
- TPS-Pin-1: involved in, IDA PMID:21385377
- TPS-Pin-2: involved in, IDA PMID:21385377

cellular detoxification (biological process, GO:1990748)
- EMB30 (Metallothionein-like protein EMB30): involved in, ISS

defense response to fungus (biological process, GO:0050832)
- EMB35 (Antifungal protein ginkbilobin-like protein 2): involved in, ISS
- EMB24 (Antifungal protein ginkbilobin-like protein 1): involved in, ISS

green leaf volatile biosynthetic process (biological process, GO:0010597)
- TPS-Hum: involved in, IDA PMID:21385377
- TPS-Pin-1: involved in, IDA PMID:21385377
- TPS-Cin: involved in, IDA PMID:21385377
- TPS-Pin-2: involved in, IDA PMID:21385377
- TPS-Lin: involved in, IDA PMID:21385377

monoterpene biosynthetic process (biological process, GO:0043693)
- 3CAR: involved in, ISS

monoterpenoid biosynthetic process (biological process, GO:0016099)
- TPS-Pin-1: involved in, IDA PMID:21385377
- TPS-Cin: involved in, IDA PMID:21385377
- TPS-Pin-2: involved in, IDA PMID:21385377
- TPS-Lin: involved in, IDA PMID:21385377

response to abscisic acid (biological process, GO:0009737)
- EMB35: involved in, IEP PMID:8771802

sesquiterpenoid biosynthetic process (biological process, GO:0016106)
- TPS-Hum: involved in, IDA PMID:21385377
